GO term: protein-glutamine N-methyltransferase activity
Species: Rattus norvegicus
Database: Gene Ontology annotations
Description: Catalysis of the reaction: L-glutaminyl-[protein] + S-adenosyl-L-methionine = N(5)-methyl-L-glutaminyl-[protein] + S-adenosyl-L-homocysteine + H+.
Identifier: GO:0036009
Synonyms: protein glutamine N-methylase activity; protein glutamine N-methyltransferase activity
Parent terms: is a N-methyltransferase activity; is a protein methyltransferase activity; is a S-adenosylmethionine-dependent methyltransferase activity
Child terms with annotated genes: peptide chain release factor N(5)-glutamine methyltransferase activity (1); histone H2AQ104 methyltransferase activity (2)
Aspect: molecular function
Evidence codes: IEA electronic annotation; ISO sequence orthology

Genes annotated directly (2):
- Hemk2 (HemK methyltransferase 2, ETF1 glutamine and histone H4 lysine): enables, IEA; ISO
- Fbl (fibrillarin rRNA 2'-O-methyltransferase): enables, IEA

Further genes annotated to more specific terms (2):
Hemk1, Fbll1
